Gene set: PMC6308911-mmc1.xlsx-ChEA IR IGH NGH-Unnamed 19 INSR
Species: Homo sapiens
Database: Enrichr library Rummagene kinases
Study: PMC6308911
Set type: gene sets mined from supplementary tables of open-access papers
Resource: https://rummagene.com/

Genes (90):
- ANK3 (ankyrin 3)
- IGF2BP3 (insulin like growth factor 2 mRNA binding protein 3)
- AGFG2 (ArfGAP with FG repeats 2)
- GPRC5C (G protein-coupled receptor class C group 5 member C)
- TCF4 (transcription factor 4)
- ITGA3 (integrin subunit alpha 3)
- IGF2BP1 (insulin like growth factor 2 mRNA binding protein 1)
- N4BP2 (NEDD4 binding protein 2)
- TMED7 (transmembrane p24 trafficking protein 7)
- POSTN (periostin)
- UTP20 (UTP20 small subunit processome component)
- MAF (MAF bZIP transcription factor)
- EEF1A2 (eukaryotic translation elongation factor 1 alpha 2)
- NHLH1 (nescient helix-loop-helix 1)
- DUSP1 (dual specificity phosphatase 1)
- SPATA13 (spermatogenesis associated 13)
- IL17RC (interleukin 17 receptor C)
- IL6 (interleukin 6)
- KCNAB1 (potassium voltage-gated channel subfamily A regulatory beta subunit 1)
- TBC1D1 (TBC1 domain family member 1)
- TPM2 (tropomyosin 2)
- FAM111A (FAM111 trypsin like peptidase A)
- APOL1 (apolipoprotein L1)
- IGF1 (insulin like growth factor 1)
- EFS (embryonal Fyn-associated substrate)
- KLHL31 (kelch like family member 31)
- GPC1 (glypican 1)
- APOL2 (apolipoprotein L2)
- B4GALT6 (beta-1,4-galactosyltransferase 6)
- MTUS1 (microtubule associated scaffold protein 1)
- H1-3 (H1.3 linker histone, cluster member)
- SCRN2 (secernin 2)
- MICALL1 (MICAL like 1)
- RNPEP (arginyl aminopeptidase)
- PABPN1 (poly(A) binding protein nuclear 1)
- CD38 (CD38 molecule)
- SERPINB9 (serpin family B member 9)
- ENPP5 (ectonucleotide pyrophosphatase/phosphodiesterase family member 5)
- LARP6 (La ribonucleoprotein 6, translational regulator)
- DUSP2 (dual specificity phosphatase 2)
- MBNL2 (muscleblind like splicing regulator 2)
- EPHB3 (EPH receptor B3)
- GRB14 (growth factor receptor bound protein 14)
- SLC16A12 (solute carrier family 16 member 12)
- ANGPT4 (angiopoietin 4)
- GPM6B (glycoprotein M6B)
- LGI4 (leucine rich repeat LGI family member 4)
- ZRANB2 (zinc finger RANBP2-type containing 2)
- ELMO1 (engulfment and cell motility 1)
- RGS20 (regulator of G protein signaling 20)
- RC3H1 (ring finger and CCCH-type domains 1)
- APOB (apolipoprotein B)
- TSPAN1 (tetraspanin 1)
- GSN (gelsolin)
- RARRES2 (retinoic acid receptor responder 2)
- SCN3A (sodium voltage-gated channel alpha subunit 3)
- CEP290 (centrosomal protein 290)
- OSTN (osteocrin)
- SLCO4C1 (solute carrier organic anion transporter family member 4C1)
- FMO1 (flavin containing dimethylaniline monoxygenase 1)
- ENC1 (ectodermal-neural cortex 1)
- PLXDC2 (plexin domain containing 2)
- CYP7B1 (cytochrome P450 family 7 subfamily B member 1)
- SLC35A3 (solute carrier family 35 member A3)
- PDE3A (phosphodiesterase 3A)
- LRRC4C (leucine rich repeat containing 4C)
- SRGN (serglycin)
- GADD45A (growth arrest and DNA damage inducible alpha)
- AVPR1A (arginine vasopressin receptor 1A)
- DNASE1L1 (deoxyribonuclease 1 like 1)
- DAB1 (DAB adaptor protein 1)
- KAZALD1 (Kazal type serine peptidase inhibitor domain 1)
- DYNC1I1 (dynein cytoplasmic 1 intermediate chain 1)
- SPOCD1 (SPOC domain containing 1)
- KIT (KIT proto-oncogene, receptor tyrosine kinase)
- NCKAP5 (NCK associated protein 5)
- TTC14 (tetratricopeptide repeat domain 14)
- AR (androgen receptor)
- RPA2 (replication protein A2)
- RUNX1T1 (RUNX1 partner transcriptional co-repressor 1)
- ZNF521 (zinc finger protein 521)
- TGFBR1 (transforming growth factor beta receptor 1)
- SNRPE (small nuclear ribonucleoprotein polypeptide E)
- SIPA1L1 (signal induced proliferation associated 1 like 1)
- TAFA2 (TAFA chemokine like family member 2)
- CRISPLD2 (cysteine rich secretory protein LCCL domain containing 2)
- FZD3 (frizzled class receptor 3)
- HNRNPA3 (heterogeneous nuclear ribonucleoprotein A3)
- TERF1 (telomeric repeat binding factor 1)
- TMED7-TICAM2 (TMED7-TICAM2 readthrough)
